phenylalanyl-tRNA aminoacylation (GO:0006432)
Homo sapiens, miEAA, GO Annotations indirect mature

microRNAs (46):
hsa-miR-6876-5p hsa-miR-484 hsa-miR-4447 hsa-miR-4476 hsa-miR-6739-5p hsa-miR-6849-5p hsa-miR-3125 hsa-miR-27a-3p hsa-miR-4668-5p hsa-miR-6083 hsa-miR-4727-3p hsa-miR-92a-2-5p hsa-miR-552-3p hsa-miR-185-3p hsa-miR-3681-5p hsa-miR-6859-5p hsa-miR-6848-5p hsa-miR-4683 hsa-miR-1237-5p hsa-miR-4498 hsa-miR-193b-3p hsa-miR-3153 hsa-let-7a-5p hsa-miR-6846-5p hsa-miR-122b-5p
hsa-miR-221-3p hsa-miR-590-3p hsa-miR-100-5p hsa-miR-744-5p hsa-miR-503-5p hsa-miR-3916 hsa-miR-762 hsa-miR-4735-5p hsa-miR-4488 hsa-miR-4775 hsa-miR-4697-5p hsa-miR-620 hsa-miR-6733-5p hsa-miR-27b-3p hsa-miR-1302 hsa-miR-1270 hsa-miR-4472 hsa-miR-4298 hsa-miR-583 hsa-miR-5001-5p hsa-miR-4492
